PMC3546428-1471-2164-13-619-S2.xlsx-EGFR-ensg EGFR
Homo sapiens, Enrichr library Rummagene kinases

Study: PMC3546428
Set type: gene sets mined from supplementary tables of open-access papers
Resource: https://rummagene.com/

Genes (23):
- BYSL (bystin like)
- CCDC86 (coiled-coil domain containing 86)
- CCNE1 (cyclin E1)
- CDCA7 (cell division cycle associated 7)
- CMC2 (C-X9-C motif containing 2)
- ECE2 (endothelin converting enzyme 2)
- EMC8 (ER membrane protein complex subunit 8)
- FBXL6 (F-box and leucine rich repeat protein 6)
- HGH1 (HGH1 cochaperone)
- KLHL7 (kelch like family member 7)
- LRP8 (LDL receptor related protein 8)
- NCS1 (neuronal calcium sensor 1)
- NDUFAF4 (NADH:ubiquinone oxidoreductase complex assembly factor 4)
- NLN (neurolysin)
- PTDSS1 (phosphatidylserine synthase 1)
- PUF60 (poly(U) binding splicing factor 60)
- PXMP2 (peroxisomal membrane protein 2)
- SLC25A19 (solute carrier family 25 member 19)
- SLC52A1 (solute carrier family 52 member 1)
- SLC52A2 (solute carrier family 52 member 2)
- TIMM8A (translocase of inner mitochondrial membrane 8A)
- WDR12 (WD repeat domain 12)
- WDR4 (WDR4 tRNA N7-guanosine methyltransferase non-catalytic subunit)
